Organism: Rattus norvegicus
Source: Gene Ontology annotations
Aspect: biological process
Evidence codes: IBA biological aspect of ancestor; IEA electronic annotation; IMP mutant phenotype; ISO sequence orthology; ISS sequence or structural similarity

Genes annotated directly (13):
- Ppargc1a (PPARG coactivator 1 alpha): acts upstream of or within, ISO | involved in, ISS
- Pum2 (pumilio RNA-binding family member 2): involved in, ISO
- Ndufa5 (NADH:ubiquinone oxidoreductase subunit A5): acts upstream of or within, ISO | involved in, IEA; IBA
- Uqcrfs1 (ubiquinol-cytochrome c reductase, Rieske iron-sulfur polypeptide 1): involved in, ISS; ISO
- Sdha (succinate dehydrogenase complex flavoprotein subunit A): involved in, IMP PMID:16520240; ISS; ISO
- Etfb (electron transfer flavoprotein subunit beta): involved in, IEA; ISO
- Plec (plectin): involved in, ISO
- Sdhb (succinate dehydrogenase complex iron sulfur subunit B): involved in, IMP PMID:16520240; IBA
- Ndufs4 (NADH:ubiquinone oxidoreductase subunit S4): involved in, IBA
- mt-Co1 (cytochrome c oxidase I, mitochondrial): involved in, IBA
- Etfa (electron transfer flavoprotein subunit alpha): involved in, IEA; ISO
- Pink1 (PTEN induced kinase 1): involved in, IEA; ISO
- Vps54 (VPS54 subunit of GARP complex): involved in, ISO

Genes annotated directly: involved in, IEA (4):
- Aifm2 (AIF family member 2, ferroptosis suppressor)
- Etfdh (electron transfer flavoprotein dehydrogenase)
- mt-Co3 (cytochrome c oxidase III, mitochondrial)
- mt-Cytb (cytochrome b, mitochondrial)

Genes annotated directly: acts upstream of or within, ISO (6):
- Mybbp1a (MYB binding protein 1a)
- Immp2l (inner mitochondrial membrane peptidase subunit 2)
- Gba1 (glucosylceramidase beta 1)
- Sod2 (superoxide dismutase 2)
- Ndufs6 (NADH:ubiquinone oxidoreductase subunit S6)
- Coq7 (coenzyme Q7, hydroxylase)

Further genes annotated to more specific terms (79):
- Bdnf (brain-derived neurotrophic factor)
- Bid (BH3 interacting domain death agonist)
- Coq9 (coenzyme Q9)
- Cox4i1 (cytochrome c oxidase subunit 4i1)
- Cox4i2 (cytochrome c oxidase subunit 4i2)
- Cox5a (cytochrome c oxidase subunit 5A)
- Cox5b (cytochrome c oxidase subunit 5B)
- Cox6a1 (cytochrome c oxidase subunit 6A1)
- Cox6a2 (cytochrome c oxidase subunit 6A2)
- Cox7a1 (cytochrome c oxidase subunit 7A1)
- Cox7a2 (cytochrome c oxidase subunit 7A2)
- Cox7a2l (cytochrome c oxidase subunit 7A2 like)
- Cox7b (cytochrome c oxidase subunit 7B)
- Cox7b2 (cytochrome c oxidase subunit 7B2)
- Cox7c (cytochrome c oxidase subunit 7C)
- Cox7cl1 (cytochrome c oxidase subunit 7C like 1)
- Cox8a (cytochrome c oxidase subunit 8A)
- Cox8b (cytochrome c oxidase, subunit VIIIb)
- Cox8c (cytochrome c oxidase subunit 8C)
- Cyc1 (cytochrome c-1)
- Cycs (cytochrome c, somatic)
- Cycsl2 (cytochrome c, somatic like 2)
- Cyct (cytochrome c, testis)
- Dguok (deoxyguanosine kinase)
- Dld (dihydrolipoamide dehydrogenase)
- ENSRNOG00000062467
- ENSRNOG00000066702
- ENSRNOG00000069425
- ENSRNOG00000070267
- LOC100361008 (Cytochrome c oxidase subunit 5A, mitochondrial-like)
- LOC120093241 (ubiquinol-cytochrome-c reductase complex assembly factor 3-like)
- LOC120097699 (cytochrome b-c1 complex subunit 10-like)
- Mir451a (microRNA 451a)
- mt-Co2 (cytochrome c oxidase II, mitochondrial)
- mt-Nd1 (NADH dehydrogenase 1, mitochondrial)
- mt-Nd2 (NADH dehydrogenase 2, mitochondrial)
- mt-Nd3 (NADH dehydrogenase 3, mitochondrial)
- mt-Nd4 (NADH dehydrogenase 4, mitochondrial)
- mt-Nd4l (NADH dehdrogenase 4L, mitochondrial)
- mt-Nd5 (NADH dehydrogenase 5, mitochondrial)
- mt-Nd6 (NADH dehydrogenase 6, mitochondrial)
- Mtch2 (mitochondrial carrier 2)
- Ndufa10 (NADH:ubiquinone oxidoreductase subunit A10)
- Ndufa10l1 (NADH dehydrogenase (ubiquinone) 1 alpha subcomplex 10-like 1)
- Ndufa11 (NADH:ubiquinone oxidoreductase subunit A11)
- Ndufa12 (NADH:ubiquinone oxidoreductase subunit A12)
- Ndufa7 (NADH:ubiquinone oxidoreductase subunit A7)
- Ndufa8 (NADH:ubiquinone oxidoreductase subunit A8)
- Ndufb3 (NADH:ubiquinone oxidoreductase subunit B3)
- Ndufb3l1 (NADH:ubiquinone oxidoreductase subunit B3 like 1)
- Ndufb3l3 (NADH:ubiquinone oxidoreductase subunit B3 like 3)
- Ndufb6 (NADH:ubiquinone oxidoreductase subunit B6)
- Ndufb8 (NADH:ubiquinone oxidoreductase subunit B8)
- Ndufb9 (NADH:ubiquinone oxidoreductase subunit B9)
- Ndufc2 (NADH:ubiquinone oxidoreductase subunit C2)
- Ndufs1 (NADH:ubiquinone oxidoreductase core subunit S1)
- Ndufs2 (NADH:ubiquinone oxidoreductase core subunit S2)
- Ndufs3 (NADH:ubiquinone oxidoreductase core subunit S3)
- Ndufs7 (NADH:ubiquinone oxidoreductase core subunit S7)
- Ndufs8 (NADH:ubiquinone oxidoreductase core subunit S8)
- Ndufv1 (NADH:ubiquinone oxidoreductase core subunit V1)
- Ndufv2 (NADH:ubiquinone oxidoreductase core subunit V2)
- Ndufv3 (NADH:ubiquinone oxidoreductase subunit V3)
- Sdhaf2 (succinate dehydrogenase complex assembly factor 2)
- Sdhc (succinate dehydrogenase complex subunit C)
- Sdhd (succinate dehydrogenase complex subunit D)
- Slc25a51 (solute carrier family 25, member 51)
- Slc25a51l1 (solute carrier family 25, member 51 like 1)
- Slc25a52 (solute carrier family 25, member 52)
- Snca (synuclein alpha)
- Uqcc3 (ubiquinol-cytochrome c reductase complex assembly factor 3)
- Uqcr10 (ubiquinol-cytochrome c reductase, complex III subunit X)
- Uqcr11 (ubiquinol-cytochrome c reductase, complex III subunit XI)
- Uqcr11l1 (ubiquinol-cytochrome c reductase, complex III subunit XI like 1)
- Uqcrb (ubiquinol-cytochrome c reductase binding protein)
- Uqcrbl1 (ubiquinol-cytochrome c reductase binding protein like 1)
- Uqcrc1 (ubiquinol-cytochrome c reductase core protein 1)
- Uqcrh (ubiquinol-cytochrome c reductase hinge protein)
- Uqcrq (ubiquinol-cytochrome c reductase, complex III subunit VII)

GO term: respiratory electron transport chain
A process in which a series of electron carriers operate together to transfer electrons from donors such as NADH and FADH2 to any of several different terminal electron acceptors to generate a transmembrane electrochemical gradient.
Identifier: GO:0022904
Synonyms: electron transfer
Parent terms: is a electron transport chain; part of cellular respiration
Child terms with annotated genes: aerobic electron transport chain (75); ATP synthesis coupled electron transport (83)
